hyper IgE syndrome
Xenopus laevis, Alliance of Genome Resources disease annotations

A hyperimmunoglobulin syndrome that is characterized by eczema, distinct facial features, a tendency to experience bone fractures and recurrent bacterial infections of the skin and lungs.

Identifier: DOID:0080545
Synonyms: HIE Syndrome; HIE syndromes; Hyper-IgE Syndromes; Hyperimmunoglobulinemia E Syndrome; Hyperimmunoglobulinemia E Syndromes; hyperimmunoglobulin E recurrent infection syndrome
Parent terms: is a hyperimmunoglobulin syndrome; is a phagocyte bactericidal dysfunction
Child terms with annotated genes: hyper IgE recurrent infection syndrome 2 (1); autosomal recessive hyper-IgE syndrome 3 with recurrent infections (1); hyper IgE recurrent infection syndrome 4 (2); immunodeficiency 35 (1); autosomal dominant hyper-IgE syndrome 1 with recurrent infections (3)
Evidence codes: IEA electronic annotation

Associated genes (4):
- il6r.L (interleukin 6 receptor L homeolog): implicated via orthology, IEA based on IL6R (Hsa)
- stat6.S (signal transducer and activator of transcription 6 S homeolog): implicated via orthology, IEA based on STAT6 (Hsa)
- stat6.L (signal transducer and activator of transcription 6 L homeolog): implicated via orthology, IEA based on STAT6 (Hsa)
- il6r.S (interleukin 6 receptor S homeolog): implicated via orthology, IEA based on IL6R (Hsa)

Further genes annotated to more specific terms (8):
- dock8.L (dedicator of cytokinesis 8 L homeolog)
- il4r.L (interleukin 4 receptor L homeolog)
- il4r.S (interleukin 4 receptor S homeolog)
- il6st.L (interleukin 6 cytokine family signal transducer L homeolog)
- il6st.S (interleukin 6 cytokine family signal transducer S homeolog)
- stat3.L (signal transducer and activator of transcription 3 gene 1 L homeolog)
- tyk2.L (tyrosine kinase 2 L homeolog)
- znf341.L (zinc finger protein 341 L homeolog)
